GINGKOLIC ACID
Homo sapiens, DGIdb

Targets (4):
- ALOX15 (arachidonate 15-lipoxygenase): DTC
- USP1 (ubiquitin specific peptidase 1): DTC
- SAE1 (SUMO1 activating enzyme subunit 1): DTC
- UBA2 (ubiquitin like modifier activating enzyme 2): DTC
